uremic
Homo sapiens, Harmonizome dataset GeneRIF Biological Term Annotations

Set type: biological term
Association: gene-biological term associations from literature-supported statements describing functions of genes
Measurement: association by literature curation

Genes (62):
A4GALT, ABCC2, ACKR3, ADAMTS13, ADIPOR1, ADIPOR2, AHR, ANGPTL3, APOE, B2M, BAD, C3, C4BPA, CASR, CCND1, CCR2, CD40, CD46, CD55, CD59, CFB, CFH, CFHR1, CFHR3, CFHR4,
CFHR5, CFI, CFTR, CLU, CX3CL1, CXCL12, CXCR4, CYP3A4, F3, FGFR1, FST, HSD3B1, IFNL3, IL10, IL1B, IL2, IL2RA, IL31, IL4R, IL6, KL, LCN2, LMNA, PLG, PON1,
PTH, RETN, RUNX2, S100A12, SLC2A1, SLCO1B1, SLCO2B1, THBD, TLR4, TNF, TP53, VDR
